BTB/POZ
Homo sapiens, Harmonizome dataset InterPro Predicted Protein Domain Annotations

Link: https://www.ebi.ac.uk/interpro/entry/IPR013069
Set type: protein domain
Association: protein-protein domain associations by sequence similarity to domain signatures
Measurement: association by computational motif search

Genes (128):
ABTB1, ABTB2, ABTB3, ANKFY1, BACH1, BACH2, BCL6, BCL6B, BTBD1, BTBD17, BTBD18, BTBD19, BTBD2, BTBD3, BTBD6, BTBD7, BTBD8, BTBD9, CCIN, ENC1, GAN, GMCL1, GZF1, HIC1, HIC2,
IBTK, IVNS1ABP, KBTBD11, KBTBD12, KBTBD13, KBTBD2, KBTBD3, KBTBD4, KBTBD6, KBTBD7, KBTBD8, KEAP1, KLHL1, KLHL10, KLHL11, KLHL12, KLHL13, KLHL14, KLHL15, KLHL17, KLHL18, KLHL2, KLHL20, KLHL21, KLHL22,
KLHL24, KLHL25, KLHL26, KLHL27, KLHL28, KLHL29, KLHL3, KLHL30, KLHL31, KLHL32, KLHL34, KLHL35, KLHL36, KLHL38, KLHL4, KLHL40, KLHL41, KLHL5, KLHL6, KLHL7, KLHL8, KLHL9, LZTR1, MYNN, NACC1,
NACC2, PATZ1, PHOSPHO2-KLHL23, RCBTB1, RCBTB2, RHOBTB1, RHOBTB2, RHOBTB3, SLX4, SPOP, SPOPL, ZBTB1, ZBTB10, ZBTB11, ZBTB12, ZBTB14, ZBTB16, ZBTB17, ZBTB18, ZBTB2, ZBTB20, ZBTB21, ZBTB22, ZBTB24, ZBTB25,
ZBTB26, ZBTB3, ZBTB32, ZBTB33, ZBTB34, ZBTB35, ZBTB37, ZBTB38, ZBTB39, ZBTB4, ZBTB40, ZBTB41, ZBTB42, ZBTB43, ZBTB44, ZBTB45, ZBTB46, ZBTB47, ZBTB48, ZBTB49, ZBTB5, ZBTB6, ZBTB7A, ZBTB7B, ZBTB7C,
ZBTB8A, ZBTB8B, ZBTB9
